# Pulmonary Hemorrhage

Organism: Rattus norvegicus
Source: Rat Genome Database disease ontology annotations
Evidence codes: IMP mutant phenotype; ISO sequence orthology

Genes annotated directly (4):
- Elane (elastase, neutrophil expressed): IMP PMID:7587785
- Gnas (GNAS complex locus): ISO from ClinVar PMID:25741868
- Notch1 (notch receptor 1): ISO from ClinVar PMID:25741868
- Psen2 (presenilin 2): ISO PMID:10518543

Identifier: DOID:9003202
Synonyms: Hemorrhagic Lung; Intra-Alveolar Hemorrhage
Parent terms: is a lung disease; is a Respiratory Signs and Symptoms; is a Hemorrhage
